microRNA set: SENP5
Species: Homo sapiens
Database: miEAA, NPInter mature

microRNAs (19):
- hsa-miR-328-3p
- hsa-miR-4316
- hsa-miR-642a-5p
- hsa-miR-4500
- hsa-miR-495-3p
- hsa-miR-33a-3p
- hsa-miR-3121-3p
- hsa-miR-338-3p
- hsa-miR-4328
- hsa-miR-29b-2-5p
- hsa-miR-5688
- hsa-miR-4458
- hsa-miR-29a-5p
- hsa-miR-590-3p
- hsa-miR-1827
- hsa-miR-222-3p
- hsa-miR-766-3p
- hsa-miR-2052
- hsa-miR-586
